Organism: Drosophila melanogaster
Source: FlyBase phenotype annotations (phenotypic class, or the anatomical structure affected)

Genes whose perturbation gives this phenotype (4):
- bi (bifid): bi<omb-282> PMID:10446270
- cos (costa): cos<V1> PMID:27747421; cos<V5> PMID:27747421
- vir (virilizer): vir<ts> (heat sensitive) PMID:28305793
- Pka-C1 (Protein kinase, cAMP-dependent, catalytic subunit 1): Pka-C1<B3> PMID:9006081

Phenotype: hypoproct
The plate ventrally surrounding the anus in females (McQueen et al., 2022). It has an average of 19 sensilla of which four are large (McQueen et al., 2022). It arises from the segment 10 (anal) primordium in the female genital disc (McQueen et al., 2022).
Identifier: FBbt:00004834
Synonyms: female abdominal sternite 9; female lower anal plate; female subanal plate; female ventral anal plate
Parent terms: is a abdominal sternite; is a female-specific anatomical entity; part of female analia
